Cell type: Cancer cells, Brain
Species: Homo sapiens
Database: ScType database
Tissue: Brain

Expressed markers (3):
- CD44 (CD44 molecule (IN blood group))
- MBTPS2 (membrane bound transcription factor peptidase, site 2)
- PARP1 (poly(ADP-ribose) polymerase 1)
